K63-linked deubiquitinase activity
Candidozyma auris, Gene Ontology annotations

Hydrolysis of a ubiquitin unit from a ubiquitinated protein linked via the Lys63 residue of ubiquitin.

Identifier: GO:0061578
Synonyms: K63-specific deubiquitinase activity; Lys63-specific deubiquitinase activity
Parent terms: is a deubiquitinase activity
Aspect: molecular function
Evidence codes: IEA electronic annotation

Genes annotated directly (1):
- B9J08_000658: enables, IEA
